Compound: SJ000113257
Species: Homo sapiens
Database: DGIdb

Targets (14):
- RELA (RELA proto-oncogene, NF-kB subunit): DTC
- NR2E3 (nuclear receptor subfamily 2 group E member 3): DTC
- ATXN2 (ataxin 2): DTC
- HSP90AA1 (heat shock protein 90 alpha family class A member 1): DTC
- NPSR1 (neuropeptide S receptor 1): DTC
- KDM4A (lysine demethylase 4A): DTC
- OPRK1 (opioid receptor kappa 1): DTC
- IDH1 (isocitrate dehydrogenase (NADP(+)) 1): DTC
- GMNN (geminin DNA replication inhibitor): DTC
- NFKB2 (nuclear factor kappa B subunit 2): DTC
- AGTR1 (angiotensin II receptor type 1): DTC
- BAZ2B (bromodomain adjacent to zinc finger domain 2B): DTC
- ATAD5 (ATPase family AAA domain containing 5): DTC
- NFKB1 (nuclear factor kappa B subunit 1): DTC
